Organism: Homo sapiens
Source: LncTarD

Positively regulated targets (1):
- HOTAIR (HOX transcript antisense RNA): Atherosclerosis, transcriptional regulation, cell proliferation(+);cell migration(+); PMID 28615347

Regulator (lncRNA or gene): TSLP (thymic stromal lymphopoietin)
